Organism: Homo sapiens
Source: DSigDB
Evidence: kinase inhibitor profiling, LINCS panel

Targets (19):
- HIPK1 (homeodomain interacting protein kinase 1): 11.0% of control activity at 10uM
- CSNK1E (casein kinase 1 epsilon): 14.0% of control activity at 10uM
- RAF1 (Raf-1 proto-oncogene, serine/threonine kinase): 0.0% of control activity at 10uM
- ABL1 (ABL proto-oncogene 1, non-receptor tyrosine kinase): 1.6% of control activity at 10uM; 6.9% of control activity at 10uM; 8.6% of control activity at 10uM; 10.0% of control activity at 10uM
- CSNK1D (casein kinase 1 delta): 4.0% of control activity at 10uM
- RIOK2 (RIO kinase 2): 6.0% of control activity at 10uM
- RIPK2 (receptor interacting serine/threonine kinase 2): 14.0% of control activity at 10uM
- JAK1 (Janus kinase 1): 0.5% of control activity at 10uM
- STK10 (serine/threonine kinase 10): 0.6% of control activity at 10uM
- SLK (STE20 like kinase): 1.3% of control activity at 10uM
- MAPK10 (mitogen-activated protein kinase 10): 8.6% of control activity at 10uM
- COQ8A (coenzyme Q8A): 7.0% of control activity at 10uM
- ERBB3 (erb-b2 receptor tyrosine kinase 3): 0.7% of control activity at 10uM
- MAPK9 (mitogen-activated protein kinase 9): 5.1% of control activity at 10uM
- BRAF (B-Raf proto-oncogene, serine/threonine kinase): 0.0% of control activity at 10uM
- CIT (citron rho-interacting serine/threonine kinase): 0.8% of control activity at 10uM
- PRKD1 (protein kinase D1): 3.8% of control activity at 10uM
- TNIK (TRAF2 and NCK interacting kinase): 12.0% of control activity at 10uM
- MINK1 (misshapen like kinase 1): 6.0% of control activity at 10uM

Compound: SB590885
